# PD218129

Organism: Homo sapiens
Source: Probes & Drugs

Targets (6):
- ADRA2B (adrenoceptor alpha 2B): biochemical pActivity 7.64
- ADRA1D (adrenoceptor alpha 1D): biochemical pActivity 5.18
- ADRA2A (adrenoceptor alpha 2A): biochemical pActivity 7.7
- ADRA2C (adrenoceptor alpha 2C): biochemical pActivity 6.9
- ADRA1B (adrenoceptor alpha 1B): biochemical pActivity 5.18
- ADRA1A (adrenoceptor alpha 1A): biochemical pActivity 5.18
